# 19204204-SupplementaryTable4

Organism: Homo sapiens
Source: Harmonizome dataset GeneSigDB Published Gene Signatures
Set type: PubMedID
Association: gene-PubMedID associations by PubMedID of publication reporting gene signature
Measurement: association by data aggregation

Genes (142):
- ABCC3 (ATP binding cassette subfamily C member 3)
- ACOT4 (acyl-CoA thioesterase 4)
- ACTR3B (actin related protein 3B)
- AGR2 (anterior gradient 2, protein disulphide isomerase family member)
- AKT3 (AKT serine/threonine kinase 3)
- ANLN (anillin, actin binding protein)
- AR (androgen receptor)
- ASF1A (anti-silencing function 1A histone chaperone)
- ATOSA (atos homolog A)
- AURKA (aurora kinase A)
- AVEN (apoptosis and caspase activation inhibitor)
- BAG1 (BAG cochaperone 1)
- BCL11A (BCL11 transcription factor A)
- BCL2 (BCL2 apoptosis regulator)
- BCL2A1 (BCL2 related protein A1)
- BIRC5 (baculoviral IAP repeat containing 5)
- BLVRA (biliverdin reductase A)
- BMERB1 (bMERB domain containing 1)
- BTG3 (BTG anti-proliferation factor 3)
- BUB1 (BUB1 mitotic checkpoint serine/threonine kinase)
- CA12 (carbonic anhydrase 12)
- CAMK2N1 (calcium/calmodulin dependent protein kinase II inhibitor 1)
- CAPN13 (calpain 13)
- CCNB1 (cyclin B1)
- CCND1 (cyclin D1)
- CCNE1 (cyclin E1)
- CD68 (CD68 molecule)
- CDC20 (cell division cycle 20)
- CDC6 (cell division cycle 6)
- CDCA8 (cell division cycle associated 8)
- CDH3 (cadherin 3)
- CDKN1B (cyclin dependent kinase inhibitor 1B)
- CELSR1 (cadherin EGF LAG seven-pass G-type receptor 1)
- CENPA (centromere protein A)
- CENPF (centromere protein F)
- CEP55 (centrosomal protein 55)
- CFLAR (CASP8 and FADD like apoptosis regulator)
- CKS2 (CDC28 protein kinase regulatory subunit 2)
- CLDN4 (claudin 4)
- CLDN7 (claudin 7)
- COX6C (cytochrome c oxidase subunit 6C)
- CTPS1 (CTP synthase 1)
- CTSV (cathepsin V)
- CXXC5 (CXXC finger protein 5)
- DNAJC12 (DnaJ heat shock protein family (Hsp40) member C12)
- DNALI1 (dynein axonemal light intermediate chain 1)
- E2F1 (E2F transcription factor 1)
- EGFR (epidermal growth factor receptor)
- ELAPOR1 (endosome-lysosome associated apoptosis and autophagy regulator 1)
- ELOVL5 (ELOVL fatty acid elongase 5)
- EPN3 (epsin 3)
- ERBB2 (erb-b2 receptor tyrosine kinase 2)
- ESR1 (estrogen receptor 1)
- EXO1 (exonuclease 1)
- FBP1 (fructose-bisphosphatase 1)
- FGFR4 (fibroblast growth factor receptor 4)
- FOXA1 (forkhead box A1)
- FOXC1 (forkhead box C1)
- FZD7 (frizzled class receptor 7)
- GALNT7 (polypeptide N-acetylgalactosaminyltransferase 7)
- GATA3 (GATA binding protein 3)
- GPR160 (G protein-coupled receptor 160)
- GPSM2 (G protein signaling modulator 2)
- GRB7 (growth factor receptor bound protein 7)
- GSTM1 (glutathione S-transferase mu 1)
- GSTM3 (glutathione S-transferase mu 3)
- GTPBP4 (GTP binding protein 4)
- HEXIM1 (HEXIM P-TEFb complex subunit 1)
- HSPA14 (heat shock protein family A (Hsp70) member 14)
- ID4 (inhibitor of DNA binding 4)
- IGBP1 (immunoglobulin binding protein 1)
- IGF1 (insulin like growth factor 1)
- IGFBP2 (insulin like growth factor binding protein 2)
- INPP4B (inositol polyphosphate-4-phosphatase type II B)
- KIF13B (kinesin family member 13B)
- KIF2C (kinesin family member 2C)
- KPNA1 (karyopherin subunit alpha 1)
- KRAS (KRas proto-oncogene, GTPase)
- KRT14 (keratin 14)
- KRT17 (keratin 17)
- KRT18 (keratin 18)
- KRT19 (keratin 19)
- KRT5 (keratin 5)
- KRT8 (keratin 8)
- LRIG1 (leucine rich repeats and immunoglobulin like domains 1)
- MAPT (microtubule associated protein tau)
- MDM2 (MDM2 proto-oncogene)
- MELK (maternal embryonic leucine zipper kinase)
- MIEN1 (migration and invasion enhancer 1)
- MKI67 (marker of proliferation Ki-67)
- MLPH (melanophilin)
- MMP11 (matrix metallopeptidase 11)
- MTFR2 (mitochondrial fission regulator 2)
- MYB (MYB proto-oncogene, transcription factor)
- MYBL2 (MYB proto-oncogene like 2)
- MYC (MYC proto-oncogene, bHLH transcription factor)
- MYO5C (myosin VC)
- NAT1 (N-acetyltransferase 1)
- NHERF1 (NHERF family PDZ scaffold protein 1)
- NTN4 (netrin 4)
- OGFRL1 (opioid growth factor receptor like 1)
- PCNA (proliferating cell nuclear antigen)
- PGR (progesterone receptor)
- PHGDH (phosphoglycerate dehydrogenase)
- PIP (prolactin induced protein)
- PRC1 (protein regulator of cytokinesis 1)
- PTEN (phosphatase and tensin homolog)
- PTTG1 (PTTG1 regulator of sister chromatid separation, securin)
- RAB4B (RAB4B, member RAS oncogene family)
- RABEP1 (rabaptin, RAB GTPase binding effector protein 1)
- RACGAP1 (Rac GTPase activating protein 1)
- RARA (retinoic acid receptor alpha)
- REEP6 (receptor accessory protein 6)
- RRM2 (ribonucleotide reductase regulatory subunit M2)
- S100A11 (S100 calcium binding protein A11)
- S100A8 (S100 calcium binding protein A8)
- S100A9 (S100 calcium binding protein A9)
- SCUBE2 (signal peptide, CUB domain and EGF like domain containing 2)
- SEMA3C (semaphorin 3C)
- SFRP1 (secreted frizzled related protein 1)
- SLC39A6 (solute carrier family 39 member 6)
- SLC40A1 (solute carrier family 40 member 1)
- SLC5A6 (solute carrier family 5 member 6)
- SLC7A6 (solute carrier family 7 member 6)
- SPDEF (SAM pointed domain containing ETS transcription factor)
- TAP1 (transporter 1, ATP binding cassette subfamily B member)
- TCEAL1 (transcription elongation factor A like 1)
- TCF7L1 (transcription factor 7 like 1)
- TK1 (thymidine kinase 1)
- TMEM25 (transmembrane protein 25)
- TMEM45B (transmembrane protein 45B)
- TMSB10 (thymosin beta 10)
- TOP2A (DNA topoisomerase II alpha)
- TP53 (tumor protein p53)
- TP53BP2 (tumor protein p53 binding protein 2)
- TSPAN13 (tetraspanin 13)
- TYMS (thymidylate synthetase)
- UBE2C (ubiquitin conjugating enzyme E2 C)
- VAV3 (vav guanine nucleotide exchange factor 3)
- VEGFD (vascular endothelial growth factor D)
- XBP1 (X-box binding protein 1)
- YBX3 (Y-box binding protein 3)

Study: PMID:19204204
Link: http://genesigdb.org/genesigdb/signaturedetail.jsp?signatureId=19204204-SupplementaryTable4
